# positive regulation of excitatory postsynaptic potential

Organism: Sus scrofa
Source: Gene Ontology annotations
Aspect: biological process
Evidence codes: IEA electronic annotation

Any process that enhances the establishment or increases the extent of the excitatory postsynaptic potential (EPSP) which is a temporary increase in postsynaptic potential due to the flow of positively charged ions into the postsynaptic cell. The flow of ions that causes an EPSP is an excitatory postsynaptic current (EPSC) and makes it easier for the neuron to fire an action potential.

Genes annotated directly: involved in, IEA (5):
WNT7A, CUX2, NLGN1, SHANK1, CHRNA7

Further genes annotated to more specific terms (1):
ADRB2

Identifier: GO:2000463
Synonyms: positive regulation of excitatory post-synaptic membrane potential
Parent terms: is a positive regulation of signal transduction; is a modulation of excitatory postsynaptic potential
Regulates: positively regulates excitatory postsynaptic potential
Child terms with annotated genes: positive regulation of mini excitatory postsynaptic potential (1)
